# fibrinogen complex

Organism: Rattus norvegicus
Source: Gene Ontology annotations
Aspect: cellular component
Evidence codes: IBA biological aspect of ancestor; IEA electronic annotation; ISO sequence orthology

A highly soluble, elongated protein complex found in blood plasma and involved in clot formation. It is converted into fibrin monomer by the action of thrombin. In the mouse, fibrinogen is a hexamer, 46 nm long and 9 nm maximal diameter, containing two sets of nonidentical chains (alpha, beta, and gamma) linked together by disulfide bonds.

Genes annotated directly (6):
- Fga (fibrinogen alpha chain): part of, IEA; IBA; ISO
- Fgb (fibrinogen beta chain): part of, IEA; ISO
- Fgg (fibrinogen gamma chain): part of, IEA; ISO
- Fn1 (fibronectin 1): part of, ISO
- Serpinf2 (serpin family F member 2): part of, ISO
- Thbs1 (thrombospondin 1): part of, IEA; ISO

Identifier: GO:0005577
Synonyms: fibrinogen
Parent terms: is a extracellular protein-containing complex
